# Porosome

Organism: Homo sapiens
Source: Enrichr library Jensen COMPARTMENTS
Set type: proteins located in a subcellular compartment
Resource: http://compartments.jensenlab.org/

Genes (17):
CFTR, GHRH, GHRL, GHSR, GTPBP4, HSP90AA1, INS, KCNK2, NPS, NSF, RAB3B, SNAP23, SPTAN1, SST, STX1A, SYT1, WDFY2
